GO term: glycolate dehydrogenase activity
Species: Arabidopsis thaliana
Database: Gene Ontology annotations
Description: Catalysis of the reaction: A + glycolate = AH(2) + glyoxylate.
Identifier: GO:0019154
Parent terms: is a oxidoreductase activity, acting on CH-OH group of donors
Aspect: molecular function
Evidence codes: IDA direct assay

Genes annotated directly (1):
- AT5G06580 (FAD-linked oxidases family protein): enables, IDA PMID:14966218
